Organism: Danio rerio
Source: Gene Ontology annotations
Aspect: biological process
Evidence codes: IBA biological aspect of ancestor; IMP mutant phenotype

Genes annotated directly (2):
- dhx33 (DEAH-box helicase 33): acts upstream of or within, IMP PMID:27601587
- bnc1 (basonuclin zinc finger protein 1): involved in, IBA

Further genes annotated to more specific terms (8):
nol11 rasl11a ddx11 phf8 heatr1 ubtf utp15 wdr75

GO term: regulation of transcription by RNA polymerase I
Any process that modulates the frequency, rate or extent of transcription mediated by RNA polymerase I.
Identifier: GO:0006356
Synonyms: regulation of transcription from Pol I promoter; regulation of transcription from RNA polymerase I promoter
Parent terms: is a regulation of DNA-templated transcription
Regulates: regulates transcription by RNA polymerase I
Child terms with annotated genes: positive regulation of transcription by RNA polymerase I (8); regulation of transcription of nucleolar large rRNA by RNA polymerase I (2)
